Organism: Pseudomonas aeruginosa PAO1
Source: Gene Ontology annotations
Aspect: biological process
Evidence codes: IDA direct assay

Genes annotated directly (1):
- algU (RNA polymerase sigma factor AlgU): involved in, IDA PMID:9159526

GO term: positive regulation of cellular response to heat
Any process that activates or increases the frequency, rate or extent of cellular response to heat.
Identifier: GO:1900036
Synonyms: activation of cellular response to heat stress; positive regulation of cellular response to heat stress; up regulation of cellular response to heat stress; up-regulation of cellular response to heat stress; upregulation of cellular response to heat stress
Parent terms: is a positive regulation of cellular process; is a positive regulation of response to stimulus; is a regulation of cellular response to heat
Regulates: positively regulates cellular response to heat
